# HP_ABNORMAL_LEFT_VENTRICULAR_EJECTION_FRACTION

Organism: Homo sapiens
Source: MSigDB 2026.2.Hs, Human Phenotype Ontology

Abnormal left ventricular ejection fraction. Any abnormality of the left ventricular ejection fraction (LVEF), which is the fraction of chamber volume ejected in systole (stroke volume) in relation to the volume of the blood in the ventricle at the end of diastole (end-diastolic volume). Stroke volume (SV) is calculated as the difference between end-diastolic volume (EDV) and end-systolic volume (ESV). LVEF is calculated as [SV/EDV] in percent. [PMID:29083812]

Members (69):
- RRAGC (Ras related GTP binding C)
- SDHA (succinate dehydrogenase complex flavoprotein subunit A)
- RRAGD (Ras related GTP binding D)
- POLG2 (DNA polymerase gamma 2, accessory subunit)
- FLII (FLII actin remodeling protein)
- MYOZ2 (myozenin 2)
- TNNT2 (troponin T2, cardiac type)
- LAMA2 (laminin subunit alpha 2)
- ACADVL (acyl-CoA dehydrogenase very long chain)
- SCN5A (sodium voltage-gated channel alpha subunit 5)
- GNPTAB (N-acetylglucosamine-1-phosphate transferase subunits alpha and beta)
- TTR (transthyretin)
- NPPA (natriuretic peptide A)
- KCNJ5 (potassium inwardly rectifying channel subfamily J member 5)
- LAMP2 (lysosome associated membrane protein 2)
- RPL3L (ribosomal protein L3 like)
- VCL (vinculin)
- DES (desmin)
- LDB3 (LIM domain binding 3)
- BAG5 (BAG cochaperone 5)
- PPCS (phosphopantothenoylcysteine synthetase)
- FHOD3 (formin homology 2 domain containing 3)
- KCNJ2 (potassium inwardly rectifying channel subfamily J member 2)
- MYBPC3 (myosin binding protein C3)
- GET3 (guided entry of tail-anchored proteins factor 3, ATPase)
- SLC25A4 (solute carrier family 25 member 4)
- MYH7 (myosin heavy chain 7)
- SGCD (sarcoglycan delta)
- NRAP (nebulin related anchoring protein)
- CRYAB (crystallin alpha B)
- ALPK3 (alpha kinase 3)
- MRPL39 (mitochondrial ribosomal protein L39)
- GATAD1 (GATA zinc finger domain containing 1)
- TRIM63 (tripartite motif containing 63)
- RRM2B (ribonucleotide reductase regulatory TP53 inducible subunit M2B)
- COQ4 (coenzyme Q4)
- TNNC1 (troponin C1, slow skeletal and cardiac type)
- MYZAP (myocardial zonula adherens protein)
- CORIN (corin, serine peptidase)
- LAMA4 (laminin subunit alpha 4)
- EMD (emerin)
- NEXN (nexilin F-actin binding protein)
- GTPBP3 (GTP binding protein 3, mitochondrial)
- RAF1 (Raf-1 proto-oncogene, serine/threonine kinase)
- VEZF1 (vascular endothelial zinc finger 1)
- TOP3A (DNA topoisomerase III alpha)
- DYSF (dysferlin)
- HMGCS1 (3-hydroxy-3-methylglutaryl-CoA synthase 1)
- MYH6 (myosin heavy chain 6)
- C10orf71 (chromosome 10 open reading frame 71)
- GJA5 (gap junction protein alpha 5)
- B2M (beta-2-microglobulin)
- PSEN2 (presenilin 2)
- DST (dystonin)
- LMNA (lamin A/C)
- POLG (DNA polymerase gamma, catalytic subunit)
- TWNK (twinkle mtDNA helicase)
- COA6 (cytochrome c oxidase assembly factor 6)
- MYL3 (myosin light chain 3)
- AARS2 (alanyl-tRNA synthetase 2, mitochondrial)
- ABCC6 (ATP binding cassette subfamily C member 6)
- TTN (titin)
- LMOD2 (leiomodin 2)
- CSRP3 (cysteine and glycine rich protein 3)
- PSEN1 (presenilin 1)
- DSG2 (desmoglein 2)
- CAP2 (cyclase associated actin cytoskeleton regulatory protein 2)
- TNNI3 (troponin I3, cardiac type)
- FKTN (fukutin)

Exact source: HP:0034314
